Organism: Danio rerio
Source: Alliance of Genome Resources disease annotations
Evidence codes: IEA electronic annotation

Associated genes (1):
- dync2i1 (dynein 2 intermediate chain 1): implicated via orthology, IEA based on DYNC2I1 (Hsa), wdr-60 (Cel)

Disease: short-rib thoracic dysplasia 8 with or without polydactyly
An asphyxiating thoracic dystrophy that has material basis in compound heterozygous mutation in the WDR60 gene on chromosome 7q36.
Identifier: DOID:0110094
Synonyms: short rib polydactyly syndrome 6; SHORT RIB-POLYDACTYLY SYNDROME, TYPE VI; SRPS6; SRTD8
Parent terms: is a asphyxiating thoracic dystrophy; is a autosomal recessive disease
